Organism: Homo sapiens
Source: Harmonizome dataset CTD Gene-Disease Associations
Set type: disease
Association: gene-disease associations by manual literature curation
Measurement: association by literature curation

Genes (651):
KISS1, FSHB, NALCN, DNAH8, HSD11B2, FOS, MAPK3, CILP, GH1, MAPK1, PGR, TMED5, AMH, IGF1, CDC25B, ESR1, COCH, SLC46A2, BPIFB6, LHB, CYP17A1, CYP1B1, MDGA1, KRT85, PPP2R2B,
PRL, CDK2, SPRR2F, RAD51, KNDC1, EBF3, PIP5K1C, CTNNB1, TMEM229B, SLC4A10, PLCXD3, ST8SIA5, BAX, SHANK1, IL4R, CCND2, ATR, TESMIN, AR, CYP1A1, CCNB1, RIMS1, CD6, TNFRSF9, COL6A3,
USH1C, RSPH9, ADM2, POPDC1, EZH2, ZEB1, RORA, KIF21B, ADAM22, LHCGR, GALR1, KDR, FGF7, CST3, STAB2, SYT2, OPCML, INTS7, CDH23, SLC12A8, LIN7B, DNMT3B, CYP11A1, STX1B, POPDC3,
DVL3, GALNT15, FGD1, RAG1, SCX, GNRH1, OR52E2, BUB1, CLRN2, SPACA5, ARHGEF33, SPATA45, KISS1R, SEMA3A, CYP3A4, NR3C2, ENO2, ELAVL2, KIF5A, GDPD5, PCDH9, WNT2B, GABRP, PITPNM1, BUB1B,
STAR, PLPBP, GNAL, MBNL3, SOSTDC1, FAIM2, CA8, PTPRN2, NELL2, PRR32, ZNF773, RBM12B, LRRC72, SCP2D1, NIBAN3, NXNL1, LOXHD1, LMNTD2, SPINT3, TPGS1, CMA1, TOX3, STK38, SLC17A6, CELSR2,
UAP1L1, NUP155, EEF2, NR1I3, ATP5MF, VIPR1, CD70, OXLD1, RUFY4, TOPAZ1, DMRTC1B, GPR75, TGM6, TTLL13, TNFRSF8, ANK1, NR1I2, NR4A2, FN1, MAP7, RASSF4, SCN1A, RBMX, CKAP4, KLF11,
ACVR2B, CDC42BPA, ZBTB10, KALRN, CTNND1, CRHR2, SSTR3, AVPI1, PASK, RAB4A, CCDC175, WNT8B, ICE2, POM121L2, ZSCAN30, IQSEC3, ARHGEF38, PLEKHD1, TMEM179, XKR7, NWD2, MLIP, PLPPR3, DCDC1, PDZD9,
MAMSTR, ADAM20, TSGA13, SMIM20, TMPRSS11A, MAGEB16, GGNBP1, MOGAT1, PDLIM2, FOXP2, MEX3B, CDK1, ITSN1, ANTXR2, CMPK2, NSF, TIMM10B, RUNX2, CDC25C, CCDC70, TSPEAR, MRGPRX2, GBX1, LILRA6, FRMPD4,
ACER1, MSH4, PXYLP1, KSR2, MBOAT4, TNIP3, SHISAL2B, AZGP1, FANCA, TP53, MEOX2, TACSTD2, TGFA, CAMKK2, TNS3, MFAP4, BAZ1A, IFIH1, ALDH18A1, MYRFL, DLEU7, SCRT2, UNC80, TBATA, NANOS2,
ITGAD, CLEC12B, ISM2, CPNE9, CCDC85C, PRRG3, LRRC55, ACTBL2, PADI6, RALYL, SLC4A5, RASGRP4, CNPY1, ARL16, ASXL3, SMIM1, PLA2G2E, FSHR, ATP2B4, NNT, NR3C1, ACSL6, GPX3, ATP5MC1, OTOG,
TMEM132E, FER1L4, URAD, CCDC8, SPATA19, GALNTL6, STXBP5L, TBC1D21, CCDC60, CCDC148, NUPR2, PRDM9, LRRTM3, WFDC2, SPON1, COL12A1, FANCD2, CD8A, CCND1, PVALB, ZBTB39, GNG13, MMP27, COL24A1, CENPU,
NALF2, DNAJC27, NRG3, GRAMD2A, CDH18, MYH13, URB1, NOL4, ZFP57, KIF17, NLRP5, TDRD6, L3MBTL4, DRAXIN, ATP6V1G3, POU5F2, PTGS2, GABBR2, CAMK4, AK1, OLFML3, SMC2, TIA1, GREB1, ATM,
OGT, C3, MAP1B, ZBTB49, PCDHB16, DEUP1, PJVK, FHIP1A, PPP1R3A, FOXP1, FBLN1, AHCY, FKBP1A, TFF3, HSP90AA1, FBXO5, AKAP9, CALB1, POLA1, TMPRSS13, PROCA1, NHLH2, ARHGEF37, ZIC4, ASB16,
COA5, CSMD3, ANKS1B, VSIG10, MANBAL, SEBOX, CLRN3, L1TD1, CYP27B1, INO80D, SRRM4, PABPC1, CNTN4, KCNG4, CNTROB, DUSP19, SERPING1, CBLN4, RMRP, RPS6KA3, SMPD3, HNF1A, CDT1, CAMK2B, GRIN2C,
HAS2, GSTA4, IL23A, SOX14, TCHP, COPS9, CD96, FAT2, DOK6, AGBL2, NHLH1, USP44, CLHC1, ADAM32, INTS11, PNPLA5, SCARF1, RBM41, LPAR2, KCNG2, PRDM13, ATOH1, LANCL3, PEX5L, OMG,
ZMYND15, TNF, KIF1B, NEDD4L, APOD, THY1, RPRD1B, CELA1, KRT78, MAP7D2, LCN12, SV2C, GALNT17, UQCR10, QRFPR, PDE6H, WDR41, SYT10, IL1RAPL1, NRK, RIT2, FAM217B, KCNMA1, HMGA1, CHRNA3,
FGF21, LEF1, CORT, AIPL1, ERI1, ARK2C, PHYHIP, VSTM2L, EIF4EBP3, FITM1, RELL2, TTC36, GIMAP8, IL17D, CCDC116, TRANK1, PDE5A, SLC6A2, ATP6AP1L, CCNA1, RGS7BP, ESYT3, OBI1, COG7, PCP2,
GARNL3, PROKR2, B4GALNT4, MAB21L1, GPC5, TMEM130, FUOM, INSM2, ELMO3, TTC28, ANKRD40, VTCN1, NEUROD4, CNTN2, MACROD2, SLITRK4, ARHGEF15, ACRBP, RALGAPA2, RAP2C, GPRIN3, MGST3, GRAP2, MMP28, LRRC26,
TRPC7, RAD51AP1, SLC29A1, FOLR1, E2F8, DMD, FOXM1, MYCN, MAD2L1, SNRNP35, CEP164, DRC3, TGFBRAP1, DOK3, TMEM252, AJAP1, GJA1, KIN, SHE, CLEC5A, TBC1D20, FABP9, HS3ST2, GLT1D1, COG5,
MTMR14, ATP5MK, MRAP2, BEND7, SMARCD1, LRRC34, TM4SF20, ST6GALNAC6, ZBTB7B, B3GAT2, HES3, DIRAS2, SGSM2, DNASE2B, CRTAM, KCNMB2, RETNLB, MSH6, CCNF, RRM1, HLA-A, SH3RF2, MMRN1, CALY, DISP2,
ACTR3B, FGF14, FAM53B, DLG2, CRYBG3, ATAD2B, TBCK, AGAP2, TNRC18, TUG1, AP4E1, UBN2, EPB41L5, OGDHL, PSD, CHURC1, RNF112, PRM1, DNAJC6, OLIG3, NECAB2, SCGB3A2, NAGS, KEL, LMNB1,
MAP3K1, ARVCF, DKK4, KCNK12, SLC38A9, CRB3, TOMM7, GPR137C, KCNJ13, CSDC2, MAGIX, MLXIP, RBM4B, SPOP, SPIN1, TEAD2, ZNHIT6, KCNIP4, MAB21L2, SH3RF3, CHRNA10, CCL28, SEC16B, RSAD1, PNCK,
TUBG2, BRWD3, HSD17B2, MDM2, PLCG1, SLC18A2, ESRRB, EP300, CDK4, PCNP, OTUD4, USP49, PPM1J, H2AC21, USP43, SNAPIN, GPC2, TH, SNX29, EP400, XPO7, SOD1, CNTLN, NECTIN4, S100PBP,
SMYD1, ARSJ, CREBL2, WDR45B, CTRC, TLL1, TRDN, KIF26B, MYT1, KDM6B, MYLK2, HDHD2, POLR1A, SLC16A8, RPGRIP1, CYSTM1, CACNA1F, CENPP, PTK2B, SOCS2, CKS2, GSTT2, GATA3, FIBIN, ARHGEF5,
DAPK1, INPP4A, PRTG, MARCHF5, FNDC1, SLC60A1, SYTL5, ARHGEF39, FRYL, FAM13C, SMCHD1, TEX2, CYP20A1, NTM, FUT7, HINT2, OTX1, MCM3, PPM1E, IGFBPL1, RUFY2, IRAG1, HTR2C, CAMK2A, CCNE1,
DACH1, SLC8B1, SCNN1A, KCTD14, SLC7A5, FGGY, ALG13, CEMIP, ENTPD4, PDE1C, FGF6, USP31, CDH7, SUSD4, RGS13, ACSS3, ADAT2, PPP1R1C, KCNC3, SGSM3, PRPF31, PALB2, HSD17B1, RET, MCM5,
EGF

Set: Genital Diseases, Female
Link: http://ctdbase.org/detail.go?type=disease&acc=MESH:D005831
